Organism: Homo sapiens
Source: EHMN, ConsensusPathDB

Genes (98):
GPX7, CBR1, MGST3, NUP58, CYP4F11, CYP4F3, PLA2G4A, PLA2G2A, CYP4Z1, NUP35, GPX6, NUP62CL, NUP43, GSTK1, CYP3A7, CYP4F2, RANBP2, NUP42, NUP153, PLA2G2E, GPX1, MGST1, CYP2A6, CYP2C9, GPX3,
CYP2A13, CYP2S1, PTGS2, CYP4A22, NUP205, NUP107, NUP88, NUP214, ALOX5, PLA2G3, CYP1A2, EPHX1, NUP210, NUP37, ALOX15, CYP3A5, NUP62, CBR3, NUP210L, NUP50, PLA2G12B, NUP85, CYP1B1, NUP98, NUP188,
CYP1A1, CYP4F8, NUP155, DHRS4, NUP160, CYP4X1, NUP54, CYP2C8, CYP2B6, CYP19A1, CYP2C18, ATP10A, CYP4A11, PLA2G10, NUP133, CYP2E1, CYP3A4, CYP4F12, PLA2G4B, GPX5, CYP4B1, CYP3A7-CYP3A51P, MGST2, SLC27A5, PLA2G1B,
ABCB4, SETD4, PLA2G5, GPX4, CYP3A43, NUP93, CYP2D6, PTGS1, ALOX12, GSTZ1, JMJD7-PLA2G4B, CYP4F22, HPGD, PLA2G12A, PCTP, PLA2G2D, CYP2J2, CYP2F1, PLA2G2F, CYP2A7, PLA2G4C, EPHX2, PRDX6

Pathway: Arachidonic acid metabolism
